Organism: Drosophila melanogaster
Source: FlyBase phenotype annotations (phenotypic class, or the anatomical structure affected)

Genes whose perturbation gives this phenotype (3):
- oc (ocelliless): oc<9> PMID:1997208
- sim (single-minded): sim<2> PMID:1997208
- sli (slit): sli<2> PMID:1997208

Phenotype: larval lateral VUM motor neuron of abdominal 7 neuromere
Larval lateral VUM motor neuron with its soma in the abdominal 7 neuromere. It forms type II synapses to a abdominal 7 segment border muscle cell and a muscle cell of abdominal 7 lateral transverse muscle 1 and a muscle cell of abdominal 7 lateral transverse muscle 4 and a muscle cell of abdominal 7 lateral transverse muscle 2 and a muscle cell of abdominal 7 lateral oblique muscle 1 and a muscle cell of abdominal 7 lateral transverse muscle 3.
Identifier: FBbt:00002262
Synonyms: A7 lateral VUM MN; A7 MNSNa-II; abdominal 7 lateral VUM MN; abdominal 7 lateral VUM motor neuron; abdominal 7 MNSNa-II; abdominal 7 VUM3 neuron
Parent terms: is a larval abdominal 7 neuron; is a larval A1-7-innervating lateral VUM motor neuron
